# coactivator

Organism: Homo sapiens
Source: Harmonizome dataset Phosphosite Textmining Biological Term Annotations
Set type: biological term
Association: protein-biological term associations by occurrence of biological term in abstracts of publications describing phosphosite on protein
Measurement: association by text-mining

Genes (114):
PDX1, CTBP2, NR2C1, SIK2, AKT1, FOXO3, FOXM1, NR2C2, TP53, TAB2, NR1H3, YAP1, STAT1, H3C1, PLIN1, PHF8, ESR2, WWTR1, MED1, CREM, CRTC1, CFL1, CREB1, NCOA2, INSR,
ELK1, NR1H4, IRF3, NR5A1, PRKAA1, MYOCD, NRIP1, ESR1, ETS1, ESRRA, ACACA, CTNNB1, NFKBIA, AR, CRTC2, NFAT5, MYOD1, TTC5, STAT3, NOTCH1, CEBPB, TGFB1I1, NACA, FOXO1, PIAS2,
MRTFA, ATF1, ERBB2, MAPK1, RPS6, IRAK1BP1, LIMK2, MDM2, CHUK, CBY1, NCOA3, RXRA, MCM2, PRKCE, LAMTOR5, IKBKB, RARA, PKM, NCOA1, MAPK8, KAT6A, CTBP1, LIPE, PPARGC1A, MAPK3,
ETV1, EP300, LEF1, FOS, NCOR2, EIF4EBP1, IRF5, NRL, LIMK1, H3-3A, PXN, GATA4, MAFA, GSK3A, VDR, MYL12B, GSK3B, BAD, NTRK1, CHEK1, CREBBP, POU2AF1, CDT1, NTRK2, RPS6KB1,
MYC, TP73, CARM1, MITF, RB1, FOXO4, NKX3-1, PPARG, NR1I2, SIK1, AHR, ATM, RELA, RRN3
